Organism: Homo sapiens
Source: miEAA, NPInter mature

microRNAs (1):
- hsa-miR-186-3p

microRNA set: PUM3
